Organism: Homo sapiens
Source: Harmonizome dataset DisGeNET Gene-Disease Associations
Set type: disease
Association: gene-disease associations curated from genetic association studies
Measurement: genetic association by data aggregation from genome-wide association and other genetic association studies

Genes (12):
VPS13C, PARK7, LRRK2, SNCA, HTRA2, RTN2, PODXL, DNAJC6, ETV4, UCHL1, PRKN, PINK1

Set: Male Sexual Dysfunction
Link: https://www.disgenet.org/browser/0/1/0/C1112443
